phosphatidylinositol 3-kinase complex, class III
Bos taurus, Gene Ontology annotations

A phosphatidylinositol 3-kinase complex that contains a catalytic class III phosphoinositide 3-kinase (PI3K) subunit bound to a regulatory (adaptor) subunit. Additional adaptor proteins may be present. Class III PI3Ks have a substrate specificity restricted to phosphatidylinositol (PI).

Identifier: GO:0035032
Synonyms: class III PI3K complex; phosphoinositide 3-kinase complex, class III
Parent terms: is a phosphatidylinositol 3-kinase complex
Child terms with annotated genes: phosphatidylinositol 3-kinase complex, class III, type I (3); phosphatidylinositol 3-kinase complex, class III, type II (4)
Aspect: cellular component
Evidence codes: IBA biological aspect of ancestor; IEA electronic annotation; ISS sequence or structural similarity

Genes annotated directly (5):
- ATG14 (autophagy related 14): part of, IBA; IEA
- ULK1 (unc-51 like autophagy activating kinase 1): part of, IEA
- BECN1 (beclin 1): part of, ISS
- RB1CC1 (RB1 inducible coiled-coil 1): part of, IEA
- NRBF2 (nuclear receptor binding factor 2): colocalizes with, IEA

Further genes annotated to more specific terms (3):
BECN2, PIK3C3, UVRAG
